Taf10 (TATA-box binding protein associated factor 10)
Mus musculus, ChIP-Atlas target genes

Method: ChIP-seq peaks within 1 kb of the transcription start site, averaged over public experiments; at most 1,000 genes are listed

Genes ranked by mean peak score (676):
Gtf3c6, Rdm1, Grcc10, Poldip3, Eapp, Pgk1, H3c15, H3c14, H2ac19, H2ac18, H3c6, Alyref2, H4c11, H4c3, H4c14, H4c6, Sspn, Tti2, Oasl1, H3c13, H2bc18, H1f3, Tex14, H1f2, H2bc6,
H1f4, H3c7, Runx1, Dapk3, Adra1a, H2bc1, H2ac1, Irf2bp2, H2bc9, H4f16, H4c1, H3c1, Dffb, Cep104, H4c2, Rgl2, Zc3h10, H3c3, H4c4, H3c11, H4c17, H2bc21, H2ac21, H2ac20, H4c18,
H4c9, Cpsf1, H2bc4, H2ac6, Calr, H4c8, Ski, H1f5, Bms1, Polg2, H3c2, H2bc24, H2bc23, H2ac24, H2ac23, Wdr5, Naa25, Adnp, Prkag2, Gclm, H2bc14, H2bc12, H2ac12, Rad23a, H2bc15,
H2ac15, Ndufs7, Tnfsf14, B4galt7, Trub2, Sypl1, Acsf3, Mrpl30, Mitd1, Slc15a3, AI467606, Tspoap1, H4c12, Mcpt8, Nat9, Cfp, Yipf2, Timm29, Spi1, Mmp8, Ndufaf1, Msh6, Mrpl39, Slc8b1, H3c10,
H2bc13, H2ac13, Rgs18, Hp, H2ac4, H3c4, Dclre1c, Laptm5, Zfp740, H2bc8, H2ac8, Mrpl33, Taco1, Calm1, Tmem242, Mrpl3, Dmap1, Prrg2, Nosip, Mtg1, Rffl, H3c8, Kmt2a, Or4k51, Txnl4b,
Dhx38, Lgals3, Edc4, Asmt, Pparg, Rps11, Rad54l2, Hmga1b, Hmga1, Fam149b, Ecd, Alkbh3, Mrps18c, Helq, Hal, Angptl8, Tspan32, Dnajb14, Klhl23, Flot1, Nfkb2, Apoc2, Cltc, Opa1, Exosc4,
Smg8, Rchy1, Wdr24, Pcid2, Cul4a, Papln, H2bc3, Tma16, Trp53rkb, Mrps31, Plpp1, Mtmr9, Snapc5, Npas4, Ndufs3, Kbtbd4, Stx18, Rbbp5, Rbsn, Cops8, Tax1bp1, H2bc22, H2ac22, Snrpd3, Polm,
Gucd1, Det1, Osbpl9, H2ac10, Tob2, Spp1, Rab44, Acvr2a, Psmg3, H1f1, Card6, Atp1a3, Amdhd2, Zc3hc1, Snrnp200, Sec13, Prkag1, 1810024B03Rik, Mrpl48, H2bc11, H2ac11, Fdps, Sumf1, Milr1, Aurkaip1,
Cox14, Ybey, Mcm3ap, Zfp13, Supt7l, Slc4a1ap, Snrnp27, Sacm1l, Clec12a, Rbm15b, Prmt5, Gtf2a2, Erich1, Cstf2t, Nup107, Klhl3, Haus5, Glt28d2, Chchd2, Arhgef18, Trap1, Stx16, Mnat1, Frg1, Vps51,
Tcte3, Dynlt2a2, Dynlt2a3, Ermard, B2m, Ints14, Tatdn3, Nsl1, Ncam1, Kctd5, Dnmt3l, Cyth4, Slc22a8, Ppp1ccb, Ppp1cc, Wdr36, Mrpl1, Lrig2, Syt11, Trak1, Cdk5rap1, 9430069I07Rik, Lpar5, Eef1ece2, Eef1akmt4,
Bud13, Alg3, Ptma, Gpatch3, Dhrs9, Ttc41, Slc11a1, P2rx1, E2f8, Krr1, Rasa1, Polg, Tnf, Polr3e, Rbks, Kdm5a, Isy1, Ctbs, Babam2, Pop4, Ncbp3, Tpp1, Pygo2, Lnpep, Galnt9,
Fbxw8, Ddx56, Cenpw, Mterf4, Gas7, Eif3g, Arhgap45, Sting1, Slc2a3, Ndufa12, Gabpb2, Fhip1b, Dus1l, Dhx30, Ccdc57, Atp2a3, Slc26a11, Sgsh, Nin, Klhl20, Ilf2, Copg1, Ccdc88a, Sfswap, Rbm48,
Pex1, Fyco1, Ccnc, Secisbp2, Klhdc4, H2ax, Sumf2, Dcp1a, Brf2, Tmem229b, Tatdn2, Slc9a1, Scamp3, Rhobtb1, Mynn, Cx3cr1, C030006K11Rik, Vps50, Srek1ip1, Rab21, Pik3c2g, Pcdh7, Hjurp, H2-Q4, Dhrs7b,
Cwc27, A730008H23Rik, Ermardl2, Polr2a, Gpld1, Wbp4, Lsg1, Ist1, Elf1, Calhm2, Snrnp70, Iqgap2, Dhrs11, B3galt4, Zcchc4, Spns1, Rpl7l1, Dnajc11, B4galnt1, Arhgap24, Tmem179b, Slc25a39, Pan2, Mgrn1, Dock10,
Snrpc, Tnfaip8l2, Antkmt, Ube2j2, Ssbp1, Smarcd2, Rbm8a, Eif4a1, Dusp12, Nuf2, Adcy10, Tnpo1, Slc39a3, Prss21, Ppp1r10, Mrpl21, Ighmbp2, Frat2, Ap5s1, Vrk1, Pex3, Fech, Fcrlb, Eif2b5, BC051142,
Adat2, Tbc1d5, Ncbp2, Exosc6, Dars1, Ncbp2as2, Dynlt2b, Pigq, Pdss1, Mrpl44, Ccdc180, Top2a, Nsa2, Gpr141, Gfm2, Cks2, Ccl3, Aoah, AI413582, Srp68, Knl1, Rhob, Mtf2, Kmt2d, Ccdc107,
Tektip1, Zbed4, Rptor, Fnta, Unk, Trip4, Rnase4, Ints3, Ddx55, Ang, Nop16, Isca1, Higd2a, Ggt1, Arid5a, Runx3, H2-Q9, H2-Q7, Faap100, Vps4b, Tomm6, Tmem101, Snrpa1, Rex1bd, Nat10,
Lect2, Hes6, Ddx39b, Chmp2a, Cand1, Tbc1d13, Rbm34, Nfkbiz, Ifngr1, Gas2, Dhx16, Cfap418, Traf3ip3, H2-Q8, H2-Q6, Cdkl4, Cdkal1, Ugt1a6a, Ncoa4, Stoml2, Mideas, Cst3, Arid1a, Zfp706, Wdfy1,
Ubac2, Plek, Mettl26, Cmpk2, Sertad3, Rrp36, Ptafr, Pik3cg, Hnrnpa3, Hgsnat, Dhodh, Ccdc97, Sp1, Polr1b, Med6, Hnrnpa0, Cytip, Cap1, Pus10, Ppcdc, Rab11a, Mia2, Kat8, H2-T22, Gm6034,
Fam111a, Dcaf1, Slc31a2, Slc22a4, Rab29, Prpf18, Prdx6, Nup54, Man2c1, Ctsg, Atp13a3, Tusc2, Rabggta, Myb, Dbi, 3110009E18Rik, Ubr4, Trmt10a, Tomm40, Slc35a1, Pde7b, Mttp, Mpp7, Ermardl1, Trmt44,
Ppp2r5e, Ifngr2, Fam110a, Dhps, Angpt1, Agbl5, Xkr5, Trpm2, Pum2, Ppp1r15b, Cdca7, Palb2, Mrpl53, Dnlz, Dctn5, Cstdc5, Clcn4, Apbb1ip, Zbtb5, Timm44, Il6ra, D8Ertd738e, Aatk, Zfp94, Ufsp1,
Sfi1, Gnb2, Endou, Diaph2, Cutc, Cox15, Acot7, Wdr18, Trmt112, Prdx5, Krcc1, Fblim1, Eci1, Ube2h, Nmnat1, Lzic, Gvin1, Gvin2, Bcdin3d, Agtpbp1, Uqcr11, Tcf3, Sap30bp, Rsbn1, Recql5,
Glipr1, Gfi1, Tssk6, Ptpn22, Ndufa9, Ndufa13, Mrpl12, Drg2, Zfp36l2, Mphosph10, Mcee, Mbd3, Irf9, Nudt15, Il21r, Dennd4b, Zfpl1, Smg5, Rfc4, Raf1, Parp2, Nsun4, Cdca5, Ccl9, Rcc2,
Ly6c2, Celf2, Zfp91, Vps28, Ttc32, Rhbdd3, Rfx5, Polr2j, Pam16, Lpxn, Hcar2, Ewsr1, Ehd1, Atf4, Spmap1, Myo1a, Gns, Camkk2, Bag6, Aaas, S100a8, Rpe, Pex12, Tut1, Slc39a13,
Skp1, Or10aa1, Nagpa, Mknk2, Madd, Ints12, Gstcd, Ccng1, Acbd5, Sf3a3, Mrpl58, Pabpc1, Ctnna3, Vamp1, Son, Nsfl1c, Nfatc3, Gart, Rps29, Ranbp2, Lrp10, Tefm, Nrf1, Map1s, Polr2g,
Gosr1, Fem1a, Cdkn2aip, Anapc5, Wbp11, BC049715, Uspl1, Tchp, Scrib, Nol10, Acbd6, Znhit3, Ndufb3, Hvcn1, Gramd2a, Hycc2, Ahi1, Ppp4c, Mylk, Slc25a22, Irag2, Soat2, Sf3b1, Prune1, Mtres1,
Mindy1, Dpy19l4, Pih1d1, Aldh16a1, Syvn1, Nfe2, Arrb2, Ppil3, Nif3l1, Hoxa7, Zfp560, Traf7, Ruvbl2, Gys1, Paqr7, C87436, Tmem230, Ppan, Gtf3c3, Fnbp4, BC029722, Atf1, Arl14ep, Phkb, Itfg1,
Hsd17b12
